Organism: Rattus norvegicus
Source: Rat Genome Database disease ontology annotations
Evidence codes: ISO sequence orthology

Genes annotated directly (1):
- Agt (angiotensinogen): ISO from CTD PMID:20824505

Disease: Peptic Ulcer Hemorrhage
Bleeding from a PEPTIC ULCER that can be located in any segment of the GASTROINTESTINAL TRACT.
Identifier: DOID:9004306
Synonyms: Peptic Ulcer Hemorrhages
Parent terms: is a Gastrointestinal Hemorrhage
